Organism: Mus musculus (genes given as human orthologs)
Source: Harmonizome dataset Allen Brain Atlas Adult Mouse Brain Tissue Gene Expression Profiles
Set type: tissue
Association: gene-tissue associations by differential expression of gene across tissues
Measurement: gene expression by in situ hybridization

High expression (1349):
TMEM116 GNAZ ZNF14 LMTK3 HINFP ADCY6 ZWINT SLC25A43 RAB2A IFI35 COPS8 GABRB1 GPC6 CRLF2 PEX2 RAB11FIP3 FRRS1 SLC22A12 MAP3K12 TFAP2A MANSC4 TTC38 IL17D ZNF770 ZGPAT
NPY2R CCKAR PBLD PGBDF PRRC2B KCNQ1 NCAM2 PNCK IGSF8 ABTB1 PRNP ALDH3B1 LIME1 CLSPN NT5C3B PDE6H SLC34A2 SEPTIN6 TMLHE PRR15L HNRNPC TCAF1 DBR1 VIL1 RAD54B
VRK2 FAM241B CDRT4 TENT4B IL2RG METAP2 SCN5A RPL21 PLD3 ADCY4 KCNE4 NOXA1 POMK ATP6V1B1 SGCE EIF2B1 FCSK SLC25A32 SLC16A14 TXNDC9 PDSS1 PXN PDE6A CCDC122 GNAT2
E2F2 CCIN SYN2 SLC13A5 PCDH18 PCK1 BAMBI BRINP3 PICK1 COMMD5 MARCKSL1 MATK AP2S1 ERLIN1 ZSCAN21 KPRP CUL1 DBN1 TIFAB MBOAT7 MAEL YLPM1 TMEM82 SUN5 ZBTB22
TMA16 PDXP GJA5 RAD54L2 MOV10 CCDC59 PSMD10 KIDINS220 C11orf58 FLI1 HDGF CCDC42 CTCF HNRNPDL CARM1 SESN3 PSAP EIF4G1 FEM1B DEUP1 APBA2 IL25 SPINT1 EXOSC5 CA8
GAL3ST4 PPP6R3 SLC25A22 SCLY LGALS4 BCL2L12 TSPOAP1 ARSI SNAPC4 RNF167 GCLC EPPIN-WFDC6 TADA1 CSMD3 CHMP4C ZBTB12 MTERF1 CLDN6 N4BP1 LPIN3 GNGT2 GRAMD1A RIOK3 ZBTB7C CSE1L
SIN3B ADAMTS13 CCNB1 UBXN2A TGS1 PIWIL1 SFSWAP CENPT CFAP119 KAT2A LRBA GCGR MMP28 SLC34A3 IFT27 LAPTM5 RSL24D1 ODAPH POR FBXL2 KDM8 SMPD4 EPX OPN1LW CCRL2
TTK GLRA3 EIF4G3 CD163 PRR12 ARTN TCP1 TOMM6 RNPEPL1 KDF1 AKAP11 EEFSEC RAB27A MCM4 BOLL FBXO8 AMZ2 ACAP3 ZSWIM1 ILF3 NUP43 PISD NOL11 IFT56 ARHGAP1
TDRD3 NMI IRF7 RAD51AP1 SH2B1 SLC43A1 ALDH18A1 SEZ6L GPN2 CD3E PPP2CA NUP160 AURKB TMEM9 HSPA1L POC1A BNIP2 VLDLR GPR152 CMTM4 HAND1 DSG1 RSPO3 HMG20B NUAK1
EGLN2 SOAT2 SCP2 PNLIP OR6B1 GDF7 TSGA10IP GNL3L FAM90A1 PIP5K1B RCL1 POMGNT2 WNT1 GMDS MAT2A GALNT11 FBXO16 MPI SLPI TERT ALDH16A1 SLC25A23 SMARCD3 PLXNC1 TRIB3
GJB2 EMCN CLEC7A PAK3 MTCL3 AFG3L2 PAH ANKMY2 SMG9 LRRC18 YIPF4 RUNX1T1 MCM3AP UNC5D TOX3 WBP4 ENAM NRAP TEKT3 PPAT SLAIN1 PNLIPRP2 ADAM7 NDN KLHL5
PTGER4 KCNMB3 ZSWIM3 SMIM8 PLEKHF1 RPRM GIGYF2 CCDC137 CSPG4 PSMC3IP MRPL27 RAN HAS1 MICAL2 NME3 HMOX2 LCK PCDHB14 SSH3 NGRN BCL9L TRAM1L1 UPF1 ARF5 TRMT2A
SPIDR ENTR1 GSTZ1 AP5M1 GJA3 GINS4 ACVR2A UQCRC2 CDK5 TRIM44 SDK1 KLHL31 EIF4ENIF1 TRHR TMEM186 MACC1 ANKZF1 PCMTD2 UBE2T ERAS GPRIN1 LRRN2 ATP5IF1 CLK4 INHA
LTBR ARPC5L BTBD9 SLC44A4 FLVCR1 RGCC DHX30 KYNU ZNF354A MEST C19orf25 SLC12A3 UNC119B PLEKHA1 SIX1 RAB3GAP2 FANCI C1QTNF2 MOGAT2 PRKCZ BTN2A2 PROC NLRC3 SPEM1 ANKRD26
PEX3 NANP MACIR CCDC93 SLC31A2 EMP3 LIPI AK2 UHRF1 PIAS4 ARGLU1 B3GALT4 CAMK2D B3GALNT1 EARS2 EIF4A3 MGST2 CHST1 TTC4 CIMAP1C RIPOR3 ERF ELOF1 APP SLC45A2
CBX5 ALX3 CHIA ACOT8 FIBIN CCDC177 KHDRBS1 BCLAF1 TAPBPL SLX9 MEP1A SLC2A3 LENEP TIA1 ADGRL3 MAGT1 TM4SF4 SLAMF9 DNAJB11 OR2V2 PEA15 NUDT7 SLC18A1 TRAM2 SF3B3
SPATA2L SORBS2 PEX6 OMA1 RAB3GAP1 KLK5 SERPING1 MACROD1 CELF3 ARF4 EPS8L1 CYB5D2 GBA1 HMG20A NEURL1 DHCR7 DPM1 POLR3H GPR85 NANS NLRP4 KLHL10 STC1 TCEA3 SNCB
TMPRSS11A GCH1 CLEC11A CBL CEACAM1 DPEP1 LRCH4 CER1 PRSS21 TRAM1 GRIA1 ZNF483 RAD54L ASIC3 TWSG1 ARHGDIB KIF22 CHEK1 SACK1F S100A8 MTSS2 FKBP14 PCDHA4 NFU1 ABCG2
FAT4 ADGRB3 POLR1H LRRC45 ANKRD10 FNDC3B LMO7 CDKN2C TRIM68 ARMC7 SI CEP63 ZNF226 CARNS1 PROZ F2RL1 TRIM24 RYBP NELL2 FBH1 MAGEB16 PIGN NUP35 PAOX FCGR2A
PAFAH1B2 NLE1 CMBL YWHAG ARID4A IRF5 RMI1 TMC4 MS4A7 ILKAP LMBR1L ACER1 MATN4 NUP88 EIF4EBP2 SLC52A2 MRPS31 MATN1 AMZ1 PPP1R3G STAMBP PRSS46P SLC35D3 TMEM128 VPS26B
GABBR1 MAP3K20 WDR47 ELP2 ZKSCAN1 GET4 SPINK1 KCNJ16 PHF23 ERC2 SYCN HES5 MELTF SLC39A8 ERLEC1 CRABP2 GIN1 TASP1 MFNG OLFML3 DDX39B ALDH1L2 ITPRIP ANTXR2 POGLUT2
TSPAN10 EEF2KMT SNX20 DNAJC16 DRAXIN N4BP2 C1QC NPAS4 TBCB PUM3 NOL4L CD38 ATXN7 LY6H MBL2 PCGF6 PIK3C2A MSL1 CBR3 MRGPRX2 CHL1 ZCCHC8 TAF6L ADD2 CMTM7
ROR2 SPTLC1 FHIP1A MTMR10 IAPP PRKG1 REEP6 BLOC1S1 GNG7 TRIB2 PIGM ZNF623 PES1 PKIG NLRP2 SPECC1 STX12 DCBLD1 SNRPA1 SH3PXD2B TLL2 DLG4 SCNN1B OR2T6 CLEC1A
KCTD4 WIPF1 TRAPPC6B PFDN2 CAMK2G ANKS4B SULT2B1 GPRC6A C3orf52 STAU2 CASR UBIAD1 MRPL52 TERF2IP CDK9 RPL7 RIOK1 FHL1 CDO1 SYNGR3 CPNE6 SERPINA6 SPICE1 SPON2 RNF121
TOR4A MEA1 PELO RTN4RL1 WTIP CD2 RMND1 SCN3B LAMC1 CCL4 AMIGO3 PELI2 MSTN CCNB2 ZMIZ1 EXOSC2 SMARCA2 SFXN1 HRAS GTF2E2 FBXO10 LYPD3 HNRNPL LRRC25 BUB1
GDF2 PLA2G4B ADGRG4 RBM8A KDM4B PADI6 CIAO3 POU2AF1 RRP36 GBP2 POFUT4 NIM1K ZNF239 SLC25A38 PABIR1 IGF2BP1 ARHGEF9 BIK PRR14 INTS4 TRMT5 RGR LRR1 LSM12 FKBP5
HOXA9 RNF24 ABCB11 RIOK2 PHLDA2 PEX5 FOXL1 FZD3 HNF1B STK11IP TMIE PAM SLC44A3 TNFRSF12A SSR3 ENOX1 LUC7L KIAA0825 HSD3B2 RGL1 SPATA32 SYNGAP1 IFT70A CLCA1 VPS16
ERBB4 RHOU KIN REEP3 HAUS3 GNPAT CHAD CDH13 ZCCHC9 RALA CDC73 ADCY9 UGGT2 MEGF8 SAMSN1 FGG CCL2 CTDSPL2 PDZK1IP1 CCDC106 DPM3 IL17RD CLDN10 CAPN9 CDKN3
GSDMA RALGPS2 IFFO2 TLX1 GABRA3 EMP2 CABYR KCNV2 DDX46 STAT5B AVEN ZNF416 EXO5 B9D2 CD2AP PRDX6 TMEM37 TRIQK PLPP2 ZNF354C AP2M1 TNFAIP2 CPNE2 SNORC CRTAP
PARD6G C19orf67 BEX3 ZHX2 HSF2 POLD2 CD300LB PPP2R1A SUPT5H DCPH1 TRNT1 ARF6 MTFP1 C19orf81 CNOT1 NSUN2 SUGP2 DSN1 IRAK1 COL4A1 RBM34 BMP2 DMRTB1 ZNF507 SEPTIN5
PDCD4 SYT13 TAP2 PLA2G4A TNFRSF18 SNX4 ASCC2 ERGIC1 B4GALT2 GBP4 NCAPH BMP15 DUSP13B SEPTIN14 ZFAND5 SECTM1 DCAF17 PRDM11 SCG2 ANAPC13 ANKRD13C TBPL1 FAHD1 SLC27A1 SAR1A
JUND SRBD1 COMMD10 SLC4A10 SOX17 BAZ1B GRAP2 ADH7 SLCO2B1 KIF18A PABPN1L LRRC69 UCP2 ZNG1A INPP1 HNMT CCDC22 RFX3 BDH2 SLC22A24 SULT1C2 GRIK1 OR2C1 LYSMD3 PRND
HOOK3 CABIN1 NFXL1 TENM4 DNAJC24 TCEAL9 AIRE PJA2 TMEM68 PGLYRP3 FFAR2 CRIM1 OXGR1 ARHGAP17 MYBBP1A NSUN3 MBTD1 RNF2 RAD51D CD226 CPA6 UBE2H PPM1G TMCO4 BHLHA15
TGFBR2 MARVELD2 SH3RF3 TMEM218 TMEM213 LMO2 AGTR1 KCNC4 FANCG SEPTIN12 GTF2A2 LAIR1 ZSCAN10 CA4 DNMT1 TCL1A GAPVD1 LOX PNRC1 RNF183 VILL CD200R1 OR7C2 CORO1A NOP16
SCP2D1 SNX11 CCNB3 HENMT1 RPS7 OR51A7 HAUS8 RHBDF2 NEO1 LAT TSPYL1 ICOS DPYD HAUS7 PER2 PPP1R7 TMPRSS11D VN1R4 CDH16 CHST11 OCLN FBXO25 RIMBP2 CSRNP2 KRT13
FKBP6 GPT WDR19 SLC38A10 DUSP26 APOA4 RNPC3 HSD17B2 YIPF5 RAX MET VASH1 MPP2 ERO1A CMSS1 HNRNPU WNT2 ANKDD1B C2 BTG3 APOA2 MST1R DNAJC10 MSR1 RBPMS
ISX MAP3K1 RPL27 SLFNL1 MBD1 PTGES3L EGFR UGT1A3 RBBP6 DEPP1 RPAP2 RPS15 SLC26A8 MYBPC2 DNAH10 ANGPTL1 GALK1 GTF2H1 NECAB2 CSTF2 CLDN8 ILDR1 ADCY5 C10orf90 FBF1
ATF4 ERMAP UGDH ETS2 PLAT ACTR2 PPP2R5B KNG1 PTGES ANKRD34A ILF2 FNDC9 ROBO4 DDX24 MICAL3 UNC119 GRHL1 KIF12 EVA1A MCRS1 NMT2 TMEM219 TAGLN2 EPB41L5 HYAL3
CBLC AADAC PRKRIP1 TBX10 XPO7 EFCAB7 BUB1B LIMD2 GLCE UNG KCTD19 IFITM3 GATA3 SPMIP3 EFNA3 FGR RDH16 SYTL1 IL20RA NAA16 VPS4A LYPD5 RAD21 ITIH4 HOXD9
PARD3 ALOX5 SUGT1 THOC3 SLC22A1 KLC3 ZPR1 IFNA4 FEM1A CCDC169-SOHLH2 REC114 ANKS1B KRT40 GPS2 RASAL1 RETN CATSPER3 DERL1 CHURC1 MDFI KANSL1 PLA2G2C EIPR1 ANGPT2 TRIM28
RPS6KA2 PDE9A EIF5A FAM180A MROH9 RAPGEF4 SUN3 CEP57L1 C8orf58 DDX5 SMOC1 MICU2 MOS ADGRE5 PLAG1 NR2F1 MED27 CETN1 CA13 FLOT1 DNASE1L3 TPP1 MUC15 TMEM100 TTLL3
UMPS TMEM215 RAB11FIP2 SARAF RCC1L AMACR RHBG MTMR6 SLC5A2 RBCK1 FGF23 ATP6V0D2 CTRL ECM1 WFIKKN2 AUP1 SOX14 ZCCHC18 BLTP1 NLGN2 MPZL3 ITGAE LYZL6 C6orf15 GATA6
DIABLO C1GALT1 CCNO TXLNA LRRC43 REC8 ATP2B4 KLK12 AMHR2 RNASE10 XIRP1 CCDC159 PTTG1IP ISLR2 SMIM3 DUSP2 GFOD2 RFX1 EPO MYH11 STX1B MYT1L NUTF2 ADCY3 ALDH6A1
PP2D1 MEF2B EMC3 PPP4C PLIN5 LEFTY1 EDN2 RPL19 ZFYVE19 MANSC1 ESYT3 CDK20 ABHD5 ADCK2 ARL4A CLIP1 MED22 MAP6D1 CYREN TMOD2 GTF2F1 CA1 BLOC1S4 RBM46 PRR5
LRIG3 MRPS34 FAM89B SEMA6B COL6A2 NFIL3 KCNK10 TWNK CASZ1 PABPC4 ATP6AP1 CD96 MASP2 SSBP4 GNGT1 TMEM38A UBL4A ADH1C SERP1 RAB39A VPS51 ERICH6B CYTIP MRM2 ADAT2
JPH4 CSF2RA ARR3 ANAPC16 MEF2A HNF4A PTPRN2 QPCT GPATCH2 NDUFV3 ZG16 CPA3 RCC1 ALX1 ARHGAP28 FOXO1 PLAC1 VIPAS39 ARHGAP6 PUS10 CCNH IL18BP SELENOT BID APLF
SLC16A4 IL17A AEBP1 SLC41A3 FGF3 HAUS4 RHEBL1 RHOH CYP7B1 DCAF12L2 MPL CENATAC FBXL6 MACO1 STOML2 DHRS11 C11orf24 MYF6 GON4L OR4D6 IL4R IL18R1 KCNE2 PHLDA1 SLC7A6OS
TXNDC5 TCERG1 APOF SLC23A1 BCAT2 SMC5 STN1 XIAP AFG1L BMP6 SPTBN4 FTSJ1 TEX13A LCMT1 RAP1GAP2 PPEF1 WDR43 FBXL9P ADGRL2 KIFC2 EMD NUB1 ZNF76 OR4C45 EXOC6
FANCE IFNK C12orf57 ZBTB14 HNRNPD PRKAB1 MCPH1 DND1 SFXN2 TMC6 CMTM8 PTS KCTD5 OGFOD1 REEP2 ROGDI AMDHD2 GNMT ST14 FCRL1 EIF4B OPN1SW PSMB5 GPS1 HHAT
SLC16A13 TMEM140 PRMT1 ROM1 TLR6 GTF2E1 GTF2F2 NYX ORMDL1 ALPL PSME1 RNF215 RBKS CMTM3 LYPD1 EIF3B TTC14 GGN RPL17 ZNF275 ABHD16B LAMC3 ACP2 PRELID1 CIMAP2
SEC63 AKAP3 ETFA NR2E1 DICER1 SDC3 TPM3 ARRDC1 INMT TRIM25 SGK2 SDC4 C2CD5 JDP2 DENND4C PGF P2RY12 INTS14 KPNA4 PARD3B DDIT4L FJX1 TCF21 REXO2 KCNK9
TMEM11 ZNF691 AGA RSPO4 PFAS YRDC ITGA2 SLC35G6 ADAMTS16 NT5DC2 CLTRN ANKRD65 GSC2 MCFD2 KRT79 SFT2D2 CPSF3 BTC TMEM117 SLC28A2 LILRA5 PAPOLA RASGEF1A ITGB3BP PIPOX
SLC15A2 RNF130 PLA2G15 NUCB2 CPA1 FKBP1A CRISP2 PGBD1 SSBP2 FOXJ3 GBP7 TMCC3 TRMT6 APOBEC3B ANKRD40 WFS1 CNOT6L BNC1 DHRS4 PDC CCL19 HMGB4 MDP1 UBE2O PSMD6
WNT9A CYSLTR2 CERS6 KLRG2 UNC79 AP3D1 G6PC1 USP24 PNMT C19orf47 MS4A1 LUM TC2N EYA2 EMC4 XPNPEP2 CTNNAL1 THBS3 GPA33 RTN1 ASF1A LRRC42 SLC33A2 ALKBH2

Low expression (271):
MARCHF11, TMEM33, RASA2, SNRPD3, TEDDM1, PAQR8, SLC22A3, NDUFC1, JRKL, RHOA, FNIP2, RALB, CHST4, BRSK2, CCT6B, EDN1, BLOC1S5, PHB1, DEPDC5, DNMT3A, UROD, NDUFB5, SGO2, GGA3, KCP,
IAH1, FTO, ANO10, ACP6, ZBED3, BIN3, GPBP1L1, ABCB8, STXBP3, PDE12, DNHD1, PIERCE1, BEST1, SEC24A, SYTL2, CSTF1, SDCBP, DHDDS, SNPH, GREM1, STIP1, DIPK1B, MRPL47, OIT3, DSTN,
LYPLA1, ASPNAT, TNFSF14, COPS6, SPX, CD207, FBXL17, PIK3CA, TIMM13, RUVBL2, BRD7, SERINC4, PFN1, EHMT1, SERAC1, FGF18, PDE8A, RAB22A, TMEM74, DCAF8, TSPAN11, NDUFAF5, DDX1, PKD1L2, ZFP30,
ERC1, UBE2V2, KCNK15, RNF103, IVD, PCM1, ZDHHC9, IARS2, CPLX1, HECW2, SPATA31G1, ACSS2, USP8, APOBR, GTF3C4, ADIPOR2, NAP1L4, SNX29, BYSL, COX5A, PARPBP, PDCL3, PITRM1, ZC2HC1A, MVB12B,
PAQR5, AUH, NME2, ZNF560, RPS17, MSH5, CASTOR2, ADPRM, LSM1, TTLL1, FBXO33, BCAR1, BACE1, DHX35, SLC9D1, TRMT112, PHLPP1, LARP4, MAP4K4, RMND5A, MRS2, MED18, GNB3, MUL1, SOD1,
DAXX, TMEM132C, TSGA10, BEAN1, URGCP, KAT5, STX6, CPM, ERBB3, DDX27, AMIGO1, ING3, SLC24A2, MRPL34, GPX4, LNPEP, NXPE3, GBF1, BCAS3, ARHGAP5, LLGL1, ZFTRAF1, MAP3K4, ZNF846, PHKG2,
RABGAP1, COPS5, EIF5A2, DNAJC25, FRYL, MIGA1, MOSPD2, EID1, ZNF687, PSMD13, EXOC6B, NR1I2, FSIP2, PRKRA, GFUS, HCCS, SRRM4, GRINA, INTS12, PMM2, RBBP4, GALNT9, SNAPIN, CNTNAP1, TBL1X,
ZNF354B, SBK3, PKN3, KLK9, LTC4S, DDX42, ZNF689, PM20D1, SUCLG1, PTCHD1, ATP6V1H, SPTAN1, FOXN4, USP43, MYPOP, STK38L, ADPRH, PNLIPRP1, SLC22A23, NAF1, SYT12, OGG1, OSGIN2, PPP1R3F, ACBD4,
AARD, CFAP97, C9orf50, PLCL1, TBCD, NREP, ACLY, ADAP1, DEGS1, PAXBP1, PPA1, SNX32, MPC2, AFG2A, PRKAR1B, CXXC4, SNW1, OGFOD2, DOK1, EOGT, DDIT3, EIF4E2, FN3K, NSMCE2, ABLIM1,
CDAN1, PRR15, PTP4A3, GP9, YIPF1, COPS3, CHRDL1, KLHDC8A, DESI1, CXCL3, KDM5D, PSMB1, VMP1, PLCXD2, CKAP5, GLRX, EIF4A2, CC2D1B, MAST2, ANKRD34B, MSANTD4, NEU1, SEPTIN2, BACH2, FAF2,
UBR1, DNAH6, OSTN, ATG3, TYMP, BPNT1, BPHL, BRD10, SLC36A1, PRKAG1, FGD3, NDUFAF8, SHCBP1, ARID3A, ARID4B, ZMAT4, TTC36, MS4A3, FRMPD4, DPYSL2, EBPL

Gene set: Medial amygdalar nucleus, anteroventral part
